# Assembly And Cell Surface Presentation Of NMDA Receptors R-HSA-9609736

Organism: Homo sapiens
Source: Enrichr library Reactome 2022
Set type: genes taking part in a curated pathway
Resource: https://reactome.org/download-data

Genes (25):
LIN7B, NEFL, KIF17, LLGL1, CASK, GRIN3B, LIN7A, CAMK2G, GRIN2D, ACTN2, LIN7C, MPP3, GRIN2A, APBA1, GRIN2C, MPP2, LRRC7, DLG1, NBEA, CAMK2B, CAMK2A, GRIN3A, CAMK2D, GPRIN1, GRIN2B
